GO0015992 proton transport
Homo sapiens, miEAA, miRWalk GO mature

microRNAs (63):
hsa-miR-98-5p, hsa-miR-215-5p, hsa-miR-124-3p, hsa-miR-503-5p, hsa-miR-423-3p, hsa-miR-182-5p, hsa-miR-1226-5p, hsa-miR-421, hsa-miR-193b-3p, hsa-miR-15a-5p, hsa-miR-324-5p, hsa-miR-331-3p, hsa-miR-106b-5p, hsa-let-7f-5p, hsa-miR-128-3p, hsa-miR-342-5p, hsa-miR-92a-3p, hsa-miR-744-5p, hsa-miR-769-3p, hsa-miR-218-5p, hsa-miR-15b-5p, hsa-miR-155-5p, hsa-let-7c-3p, hsa-miR-335-5p, hsa-miR-29b-3p,
hsa-miR-30a-5p, hsa-miR-16-5p, hsa-let-7a-5p, hsa-miR-196a-5p, hsa-miR-652-3p, hsa-miR-93-5p, hsa-miR-221-3p, hsa-miR-320b, hsa-miR-339-3p, hsa-miR-125a-3p, hsa-miR-125b-5p, hsa-miR-877-5p, hsa-miR-19b-3p, hsa-miR-26b-5p, hsa-miR-181a-5p, hsa-let-7b-5p, hsa-miR-101-3p, hsa-miR-125a-5p, hsa-miR-18a-3p, hsa-miR-455-3p, hsa-miR-423-5p, hsa-miR-192-5p, hsa-miR-320a-3p, hsa-miR-30c-5p, hsa-miR-484,
hsa-miR-1-3p, hsa-miR-30e-5p, hsa-miR-17-5p, hsa-miR-34a-5p, hsa-miR-615-3p, hsa-miR-151a-5p, hsa-miR-324-3p, hsa-miR-132-3p, hsa-miR-24-3p, hsa-miR-374b-5p, hsa-miR-877-3p, hsa-miR-130b-3p, hsa-miR-629-3p
